Transcription factor: XPA (XPA, DNA damage recognition and repair factor)
Species: Homo sapiens
Database: ChEA3 tissue library, lymphatic
Content: genes co-expressed with the factor in samples of this tissue

Co-expressed genes (300):
NFU1 ZCCHC10 TEFM DPH6 C1orf56 HSCB B3GAT2 CDC26 FUNDC1 ATP1A4 SMIM19 SS18L2 MED10 LRRC69 CWC27 SKP1 NEK5 RWDD1 CSTF1 MTCO1P25 KCNJ3 ZCCHC9 DUSP11 LIAS ZNF843
PIN4 GTF2A2 FGF23 ALG5 EAPP RP5-994D16.11 OARD1 TMEM242 RNASEK-C17orf49 GPM6A THAP1 ARL14EP HPF1 EEF1E1 CRIPT ZSWIM7 DNAAF6 MRPL57 SINHCAFP3 THEM4 IFT20 NDUFA12 CA14 ZNG1B FBXO4
SLITRK2 RP11-209A2.1 FRG1 STMND1 POLR2K CRB1 BTBD7P1 THUMPD2 ELOCP33 ACD SVBP PDCD10 GGNBP2 COMMD3 AIPL1 UBXN2A RP3-499B10.3 PHOSPHO2 PLEKHA3 ZIM3 IL5RA TMBIM4 ARMCX7P RP11-1348G14.1 ZC3H8
CRX LANCL3 MTND4P30 WBP4 ARSK VCF2 ZNF302 C17orf75 FMC1 FXYD7 RP1-228H13.1 POMC RPL21P2 RPL36AL ANAPC10 PIPSL C1D TMEM218 RP11-113I24.1 SMPD4P1 RP11-290L7.5 MRPS23 MLLT3 PDE11A UBE2N
RPF1 RD3 INGX SSBP1 GPATCH1 SPATA24 RP3-522P13.1 MYADML RP11-288E14.2 RPL17-C18orf32 SUPT4H1 CCDC81 RPL34P33 GTF2H5 MPLKIP RP11-134E15.2 CCDC38 SLC3A1 MED19 ZNHIT3 METTL14 LYPD4 ATP5MG HS3ST1 LURAP1
ZNG1C PTRHD1 ATP5F1E MSNP1 PHAX ING3 COA8 RPS3AP46 MOB4 SHOX MOGAT3 COX6B2 CTB-85P21.1 ATP6V1G1 STX8 CGRRF1 RHOXF2B MED30 HEPACAM GBP1P1 SMAP1 ATP5MJ UBE2V2 KLLN RP11-2J18.1
ASZ1 C9orf85 CMB9-22P13.1 MTND2P12 GMFB RP11-400K9.1 SLC24A2 COX17 SHOC2 METTL18 COQ10B MRPL48 HMGN3 RPS27A GSG1 C14orf119 SDAD1P1 LRRFIP1 IDNK CDH15 SLC60A2P1 IHO1 CTC-484M2.1 FXYD5 CDNF
CACNA1A RP11-339B9.1 BNIP3P1 NEUROD2 SDR42E2 ASB8 DNAJC8 FXN OST4 SWSAP1 TMEM14B SPAG16 AFG1L PLA2G2C MRPL50 SAP18 NCOA7 RNASEH2C USP8 COMMD6 RND2 VRK3 RP11-159H3.1 DEMA1 JMJD7
SAG TMPRSS12 FOXH1 RPS6KA6 R3HCC1 AC009413.2 SRRM4 CYP20A1 RP11-809N15.3 MMGT1 CFAP97D1 LCMT2 NACA3P ZNF321P ANAPC16 FUT2BP DNAJC19 NDUFB3 AMZ2P1 LSM6 RPS11P6 C9orf78 SYPL1 CCN6 RP11-38O23.4
TRMT10C RP11-791G16.2 HSPA1L METTL23 LIN52 THAP5 YAF2 RP11-310N16.1 RBM18 SDHAF2 OR7E94P LY6G5C TPRKB KATNBL1 TUBD1 COMMD7 GPR83 SMDT1 RP11-111H13.1 LEKR1 REXO1L1P SPINK2 CD47 DERL2 AP000568.2
SLC25A48 LSM10 TMEM130 BTN3A2 TTC19 NOG SELENOK TFB1M SNAP29 AC017081.1 AC017081.3 RP11-51O6.1 TTC1 KGD4 FLT3LG PPIL3 SNRPB2 PCDHA9 RP11-87C12.2 COMMD10 APOBEC3D ORC6 SNRPG RPL21P10 ZNF271P
HTATSF1P1 SENP7 NCALD RBMX2 ZKSCAN3 COMMD8 RP11-165H4.2 H3-3B DPY30 ACTBP2 GON7 RPS6P20 HAP1 UBTFL11 ARL6IP5 CCDC28A KBTBD3 C2orf68 RP11-346I3.2 EXOSC1 GLOD4 RAB2B RBM22P2 HIKESHI RP11-382D8.5
